hypoplasia of penis
Homo sapiens, Harmonizome dataset HPO Gene-Disease Associations

Link: http://compbio.charite.de/hpoweb/showterm?id=HP:0008736
Set type: phenotype
Association: gene-phenotype associations by mapping disease genes to disease phenotypes
Measurement: association by data aggregation

Genes (244):
KDM6A, PDE6B, B3GNT1, AR, TBX3, SEMA3A, OTX2, GATA4, NRL, LZTFL1, CLRN1, IMPDH1, POMGNT2, HCCS, HS6ST1, HOXD13, FAM161A, RAB3GAP1, GRIP1, YWHAE, DHCR7, SRD5A2, BBS1, DCX, STT3B,
RP9, RAB3GAP2, NDN, GLI3, TTC8, BBIP1, NR2E3, CUL4B, POMT1, SDCCAG8, DCAF17, MAK, GTF2I, MAP3K1, SRCAP, TBL2, RPGR, FGF17, KLHL7, SETBP1, RFC2, BBS9, GPC3, ROR2, SHH,
TULP1, CEP290, PRCD, ARL2BP, CA4, RNU4ATAC, WNT7A, B3GALNT2, IFT27, BUB1B, NR5A1, ROM1, FAM111A, SLC7A14, WDR11, POMT2, HDAC8, SPRY4, ELN, NPHP1, NSD1, COL4A1, WNT5A, SOX10, SC5D,
CDKN1C, ORC6, TCF4, ACTB, GHR, SNRNP200, POLR1D, BBS12, NIPBL, LRAT, ABCA4, TBCE, SALL1, GPC4, POMGNT1, TOPORS, OFD1, C2CD3, FKRP, GLI2, TSPYL1, CDT1, SOX3, IDH3B, RGR,
PHF6, NEK1, LIMK1, CDC6, PRPF3, KISS1R, LAMB2, FREM2, GUCA1B, BAZ1B, DUSP6, POMK, RAB18, KDM5C, HOXA13, CNGB1, KIF7, RP1, NR0B1, RAD21, WWOX, PRPF4, ECE1, CHD7, DHODH,
PDE6A, PRDM16, SOX9, BBS4, CCDC22, SNRPN, UBE2A, DHDDS, KAT6B, PAFAH1B1, RXYLT1, ORC1, MERTK, KIZ, LHX4, PROK2, VAMP7, IL17RD, NSMF, FIG4, RAB40AL, TACR3, EHMT1, IMPG2, PDE6G,
FSCN2, PRPF8, WT1, CILK1, CLIP2, NEK2, CRX, PCARE, SEMA3E, PTPN11, BBS5, ATRX, SRY, MNX1, ZNF513, LIG4, PIEZO2, PRPF6, SAG, ARL6, FAT4, BMP4, USH2A, TCOF1, INPP5E,
POLR1C, RDH12, MKS1, CRB1, KMT2D, ARX, FEZF1, FKTN, CEP41, PRPF31, CNGA1, KCNAB2, PROKR2, FGFR1, ERCC8, TP63, DYNC2H1, EZH2, EYS, POR, CHRNG, SEMA4A, SMC1A, FRAS1, MAGEL2,
ZBTB16, BBS10, ERCC6, UBA1, WASHC5, MEGF8, BBS2, MBD5, PRPH2, FGF8, ANOS1, TBC1D20, DIS3L2, GABRD, OPHN1, PROM1, SPATA7, CRPPA, SOX2, MKKS, ANK1, CERKL, GTF2IRD1, FLRT3, CFAP418,
RP2, SKI, RPE65, TRIM32, TUB, RBP3, RHO, BEST1, ORC4, HESX1, ERCC2, LARGE1, UBR1, BBS7, WDPCP, RLBP1, SMC3, PRRX1, CDHR1
